Organism: Homo sapiens
Source: ChEA3 tissue library, lymphatic
Content: genes co-expressed with the factor in samples of this tissue

Co-expressed genes (300):
ITIH4 MST1 PCK1 OR10J6P RIDA SDS ABCC6 ASPG SDCBP2 MUC13 GPT SLC16A14 GCKR ASL APCS CAMSAP3 SHROOM1 CHRD ASS1 CPS1 HGD RP5-966M1.6 GOT1 SLC67A1-AS PAEP
ABCC6P1 AGT APOB SLC33A2 POR PAH MSRB1 GREM2 REEP6 DEFB1 ABCC2 LBP FOXA2 HNF1A FNDC4 VTN APOC2 CTB-96E2.2 APOC1 C2orf72 CYP2C18 GOLT1A C4BPB HAL HPN
NR1H4 FGB NGEF KAAG1 GJB1 MAT1A ALDH8A1 EPS8L2 MMP15 SDC1 PRKACA ARG1 DECR2 APOC4-APOC2 CFB MGST1 DNER FAM20C SLC13A5 ASPHD1 ITIH3 ACNATP SDSL TESC PLIN5
HPD TGM3 A1CF SLC17A9 GK NOL3 MST1L CPLX2 LDHD CTH RIPPLY1 C4A LYPD1 ACMSD SLC43A1 TRMT112P4 MPST FGA DCDC2 CPN1 ORM1 C8G ACY1 STARD10 KNDC1
PC GRAMD4 FBXL21P TST ADSS1 C8A HPX GPT2 TAT GC TMEM176A APOE PCSK1 ORM2 TGFBR3L SERPINA10 RAP2CP1 FA2H RP11-959F10.6 CYP4F12 C5 C4B RTKN CPN2 SLC67A1
RP11-736N17.9 SERPINA6 CREB3L3 FGG LRG1 C8B ASGR1 CYP4F3 SERINC2 TRIM55 CDHR2 CDA SLC27A2 APOA2 PRAP1 HKDC1 ABCG5 C3P1 CFHR2 F5 DOK4 ITIH2 SLC25A15 ASGR2 HOGA1
VWA1 F7 DUSP23 CYP4F11 PLA2G2A C4BPA ALDH4A1 AGXT CA12 ZNF511-PRAP1 FGFR4 CYP4F2 SLC28A1 RP11-740C1.2 SLC13A3 MBL2 SEPHS2 CYP2E1 GRB14 MTND4P19 ERICH5 CLRN3 BAAT PPARGC1A RP11-248B24.5
MCRIP2 TLE6 DACT2 GS1-21A4.2 MOGAT1 CA5A PNKD RAB17 RP11-350E12.4 GDA PLA2G12B TMT1B OAT KRTAP5-6 ECHDC2 CFHR1 ADH6 ARSL RHOD ANGPTL3 SLC7A2 NRBP2 HP HAO1 RP11-400G3.5
PGLYRP2 ANGPTL4 MROH6 SLC12A7 AKR1C2 APOC4 PPP1R16A ECI1 UGT2B4 PCBD1 AC007325.2 MRPL41 ABCG8 TAFA5 AMBP GLS2 SLCO1B1 TMEM161A ATP2B2 AC005077.14 F12 MFSD2A SERPINA3 CES1 TMEM205
C2 GUCA2B MST1P2 CHCHD10 TMEM163 C6 CFHR4 ISOC2 HJV FOXQ1 WDR13 ABCC6P2 HPR CFI NAPRT ECHS1 NAGS SP5 EFNA2 DHODH GHRHR CHST8 CHI3L1 ALDOB HSD3B7
SCARB1 MYH14 LIPC METRN SPR PROC SLC2A9 SERPINF2 AKR1C1 PALM3 MLXIPL ETNPPL PXMP2 GLTPD2 CTD-2139B15.1 CCDC177 SEZ6L2 FXYD2 DNAJC22 GCNT1P4 UGT3A1 C9 CDIPT PRODH2 SMUG1P1
ARHGEF16 TTPA GPX2 LCN12 AKR1C3 TTYH2 MASP2 OGDHL KIFC3 SMPX SLC2A10 BTBD16 RP11-132A1.6 COMTD1 RP11-618I10.2 KHK HABP2 RNF208 RBP4 ARHGEF10L EPS8L3 CPB2 ABCC3 CLDN2 ZNF579

Transcription factor: SALL1 (spalt like transcription factor 1)
